# Prednisone Metabolism Pathway

Organism: Mus musculus
Source: PathWhiz, Enrichment Map gene sets
Note: members projected from human orthologs

Genes (1):
Cyp3a16

Identifier: PW000607
